Organism: Pseudomonas aeruginosa PAO1
Source: Gene Ontology annotations
Aspect: biological process
Evidence codes: IDA direct assay; IMP mutant phenotype

Genes annotated directly (9):
- betT1: involved in, IDA PMID:21478341
- dgcA (dimethylglycine catabolism protein DgcA): involved in, IMP PMID:17951379
- dgcB (dimethylglycine catabolism protein DgcB): involved in, IMP PMID:17951379
- PA3933: involved in, IDA PMID:21478341
- PA5376 (ABC transporter ATP-binding protein): involved in, IDA PMID:19919675; IDA PMID:21478341
- PA5377 (ABC transporter permease): involved in, IDA PMID:19919675; IDA PMID:21478341
- PA5378 (hypothetical protein): involved in, IDA PMID:19919675; IDA PMID:21478341
- PA5396 (hypothetical protein): involved in, IMP PMID:17951379
- PA5397 (hypothetical protein): involved in, IMP PMID:17951379

GO term: choline catabolic process
The chemical reactions and pathways resulting in the breakdown of choline (2-hydroxyethyltrimethylammonium), an amino alcohol that occurs widely in living organisms as a constituent of certain types of phospholipids and in the neurotransmitter acetylcholine.
Identifier: GO:0042426
Synonyms: choline breakdown; choline catabolism; choline degradation
Parent terms: is a choline metabolic process; is a biogenic amine catabolic process
